Organism: Homo sapiens
Source: Harmonizome dataset CCLE Cell Line Gene Mutation Profiles
Set type: cell line
Association: gene-cell line associations by mutation of gene in cell line
Measurement: gene mutation by hybrid capture sequencing

Genes (114):
EPHA6 KLK7 CHD1 HNF1A POU5F1B INPP5D CLK1 NCAM1 CACNB2 RNASEL TTN NRK CEP43 PAX3 CLTCL1 AKAP12 ADAM28 HIF1A ADGRG4 FN1 BMP4 PIK3R1 ADCK1 MAP3K19 CYP3A4
ROBO2 SMG1 PDGFRA MYC CSMD3 FNTA MAP2K2 NR1H2 MAPKAPK3 EDN1 RABEP1 CDK11B PHOX2B TTK PMS1 MASTL PTK6 PRKDC ADAM12 BRAF TP53 ILK KCNH2 EPHA4 MAP3K1
TGFB2 NCOA3 ZNF217 STK25 CREB3L2 TET2 MIEN1 FGFR3 HSPA1B PDZRN4 CARD11 JAZF1 VEGFC TRPS1 EP300 MAP3K14 ACACA GUCY2C MAF ZNF521 ETV1 CSF1R MAX IL21R FLI1
SEMA3B CDK9 LAMA1 RPS6KA5 ULK1 RASGRF1 COQ8A DDR2 NPR1 ELAVL1 KMT2A SIX4 CDK10 CDKN2A CIITA FADD ARHGEF7 MSI2 PDE4DIP MMP20 DNAH8 GRIA3 CRP PIK3C2G TP53BP1
TMEM123 SCRIB ZBTB16 STK31 MCF2 CXCL12 MAML3 PPP3CA IFNB1 FMN2 HIPK4 LIFR NEK3 ATF1

Gene set: CI1
cell line derived from haematopoietic_and_lymphoid_tissue (Cancer Cell Line Encyclopedia)
